Organism: Pseudomonas aeruginosa PAO1
Source: Gene Ontology annotations
Aspect: molecular function
Evidence codes: IBA biological aspect of ancestor; IEA electronic annotation

Genes annotated directly (1):
- PA2828 (aminotransferase): enables, IEA; IBA

GO term: L-alanine:2-oxoglutarate transaminase activity
Catalysis of the reaction: L-alanine + 2-oxoglutarate = pyruvate + L-glutamate.
Identifier: GO:0004021
Synonyms: L-alanine:2-oxoglutarate aminotransferase activity
Parent terms: is a L-alanine:oxo-acid transaminase activity
